# PMC7480058-95058-2020.08.29.20182899-10.xlsx-1ModuleKeyDrivers-Key Driver KD Gene Symbol AR

Organism: Homo sapiens
Source: Enrichr library Rummagene transcription factors
Set type: gene sets mined from supplementary tables of open-access papers
Resource: https://rummagene.com/

Genes (157):
ABCD2 ACSL1 ANXA3 APOL6 AQP9 ARHGAP26 ATP11B BCL11B BMS1 BMX BUD23 C5AR1 CAMK4 CAPZA1 CCDC88C CD28 CD6 CXCR1 CYTH4 DDX21 DOK3 DYRK2 DYSF EEF1D EIF3I
EPRS1 ESYT1 EVL FLNA GBP1 GBP2 GBP3 GCA GYG1 GZMA HCK HSP90AA1 HSP90AA4P HSPA9 IFI44L IFIT2 IFIT3 IL17RA ILF2 ITGA2B ITK ITPR3 KLRD1 LCK LIMK2
LITAF LMNB1 LYN MAPK14 MATK MCM3 MNDA MT-ND5 MXD1 MYBL1 MYL12A MYL12B NABP1 NAMPT NFATC2 NIBAN1 NLRC3 NLRC4 NOP58 NPM1 NUP210 OSM PAK2 PARP9 PFKFB3
PGD PGS1 PLCG1 PLXNC1 PPIA PPP1R12A PPP1R3B PRF1 PRRC2B PRSS23 PSMB6 PYGL PYHIN1 RALB RAN RASGRP1 RNF149 RNF213 RORA RPL10A RPL13A RPL19 RPL24 RPL27 RPL27A
RPL3 RPL34 RPL35A RPL36 RPL37A RPL37AP8 RPL4 RPL5 RPL6 RPL7 RPS10 RPS14 RPS19 RPS27 RPS27A RPS3 RPS6 RPS7 RPS8 RUNX3 S100A9 S1PR5 SACS SAMD3 SBF1
SDCBP SH2D1B SLC37A3 SLC6A6 SMC3 SNX10 SOCS3 SORL1 SOS2 SP110 SP3 SRPK1 SSH2 STAT1 TBX21 TCOF1 TGFBR3 THEMIS TLR1 TLR5 TLR8 TMSB10 TNFSF10 TRIM25 TSEN34
UFM1 USP5 WDFY3 ZAP70 ZC3H15 ZFYVE16 ZNF644

Study: PMC7480058
